Disease: DYSTONIA 18 (disorder)
Species: Homo sapiens
Database: DisGeNET, all sources
UMLS: C1842534
Class: Disease or Syndrome

Score 0.3 or more (2):
- SLC2A1 (solute carrier family 2 member 1)
- PRRT2 (proline rich transmembrane protein 2)

Score below 0.1, mostly text-mined (4):
ECHS1, STOM, GCH1, TH
